Organism: Mus musculus
Source: miEAA, miRTarBase mature

microRNAs (1):
- mmu-miR-764-3p

microRNA set: Nr5a1
